# alpha-1,4-glucan glucosyltransferase (ADP-glucose donor) activity

Organism: Dictyostelium discoideum
Source: Gene Ontology annotations
Aspect: molecular function
Evidence codes: IBA biological aspect of ancestor; IEA electronic annotation

Catalysis of the reaction: [(1->4)-alpha-D-glucosyl](n) + ADP-alpha-D-glucose = [(1->4)-alpha-D-glucosyl](n+1) + ADP + H+.

Genes annotated directly (1):
- gtr2 (alpha amylase domain-containing protein): enables, IEA; IBA

Identifier: GO:0009011
Synonyms: adenosine diphosphate glucose-starch glucosyltransferase activity; adenosine diphosphoglucose-starch glucosyltransferase activity; ADP-glucose transglucosylase activity; ADP-glucose:1,4-alpha-D-glucan 4-alpha-D-glucosyltransferase activity; ADPG starch synthetase activity; ADPG-starch glucosyltransferase activity
Parent terms: is a alpha-1,4-glucan glucosyltransferase (NDP-glucose donor) activity
